Gene list: tonsil
Species: Homo sapiens
Database: Harmonizome dataset HPA Tissue Gene Expression Profiles
Description: The human palatine tonsils and the nasopharyngeal tonsil are lymphoepithelial tissues located in strategic areas of the oropharynx and nasopharynx, although most commonly, the term tonsils refers to the palatine tonsils that can be seen in the back of the throat. (BRENDA Tissue and Enzyme Source Ontology, BTO_0001387)
Set type: tissue
Association: gene-tissue associations by differential expression of gene across tissues
Measurement: gene expression by RNA-seq

High expression (2287):
METAP2, HMCES, UBL7, PPM1G, SYVN1, SMARCD1, VCP, HNRNPUL2-BSCL2, POLR2G, RPA1, DAP3, CUL3, NUBP1, HEPHL1, SNRPD3, CCDC167, SRSF9, DDX19B, PPIA, CDC123, CNOT9, PPIH, POLR1H, SARNP, EFTUD2,
HYLS1, TTI2, DNAJC7, FCRL4, RFC2, PFDN6, DUS2, UBE2V1, RPUSD3, ILF2, SET, TOMM6, TRAPPC1, PSMB2, XRCC6, KRT36, AATF, CDK5RAP1, PARP1, CSTF2, RPRD1B, EXO5, SMARCB1, MCTS1, PSMB1,
WDR3, PSME3, MED4, NLRP4, NMT1, ZSWIM3, CD2BP2, DAXX, TINF2, PPP1CA, TERF2, ZNF581, TRIM26, INTS9, SF3A3, PHF23, CIAPIN1, FAM194C, SNRNP40, PDCD2, PDRG1, EYA3, EIF2B1, SEC24C, TAF12,
PTPN18, IL36G, PEX11B, LCMT2, GLRX3, NEDD8, ARPC4, WAPL, NOLC1, SRSF1, CEP128, CHMP4A, TDP1, IL27RA, POLA2, ISG20L2, GSPT1, CPSF3, RBM12, ELAVL1, NUCLEOLIN, RBBP4, RAN, CCT8, RAB30,
MCM3, CAPZB, NAT10, RNF181, SNX11, UBA6, EXOSC1, RBX1, MFAP1, LPXN, DCPS, CHRAC1, LSM2, TWNK, GDI2, KARS1, TRNAU1AP, HMGN1, ZSCAN32, DDX4, DTNBP1, MTMR1, METTL13, MIOS, UBE2Z,
BACC1, PPP6C, APEX2, POLR2D, PHF5A, NCAPD2, RCC2, SDHAF2, WDR33, EML6, UBR7, G3BP1, TFCP2, MRM2, FEN1, HMGB1, RAB3GAP2, MTA2, RNF4, NXT2, RBM4, PSMB3, MTMR14, RRP36, PLRG1,
BUD13, MBD4, ERH, GART, TRAFD1, SF3B3, DCAF12, CHAMP1, SNAP29, DCAF7, PYGO2, STAG3, DCTN5, HDAC3, TRMT2B, SMARCC1, KRT24, TIMM10, SSBP1, TNPO3, RBBP5, NPRL2, YTHDF2, TOMM22, FIBP,
NUP88, PRPSAP2, BTN2A2, CCNF, ZFAND4, DDIAS, DDX27, TP53RK, PSMA8, FGD6, POLR2J3, GINS4, OBI1, EMG1, SSRP1, HLA-DQA2, BTN1A1, DNAJC8, GCC1, HNRNPD, MBD2, TBXT, OPHN1, IFNLR1, NIP7,
GCSAM, MCM6, SF3B4, ANKRD34B, UPF3B, PREB, UBA52, HSPA4, HVCN1, MRPS31, RABIF, HSPA8, TTC4, UTP14A, CCT6A, WDR76, NOPCHAP1, GGA2, ZNF143, ALKBH6, GNGT2, ANP32B, RFX5, SERPINA9, CTCF,
ZNF530, ZCCHC7, THOC3, NUDT21, ZWILCH, NUDT5, IL23A, GPATCH4, IRAG2, NDC1, ODC1, BMS1, ANKRD13A, ABCF2, PSMD13, PITPNC1, NIF3L1, TMED8, S100A7, FKSG48, BAG6, PRPF19, FDXACB1, NUP37, RPUSD2,
SEH1L, ACTR3, SAP130, TOX4, MSH2, NFKBIE, C6orf62, POLH, HLA-DOB, HNRNPA3, TIPIN, GMEB1, C11ORF48, ERAL1, HNRNPF, KPNA2, TRIR, PSMB4, RRM1, DPH2, ZC3H12D, TATDN2, POU4F1, RHNO1, CDV3,
POLA1, CENPQ, MEF2B, SMC1B, HNRNPA2B1, E2F5, TMEM243, RPL39L, SH3KBP1, NFATC3, STIP1, CD40, GLE1, MEA1, DCLRE1C, R3HCC1L, GMPS, TRIP12, TIMELESS, RBM3, BORCS5, HTR3A, SHLD1, WDR46, ATIC,
BCAS4, RNF167, FLAD1, STRBP, UPK3BL1, EXOSC3, MDC1, RTCB, FCRLA, PPHLN1, ALKBH1, PLA2G2F, USP10, RNGTT, C1orf74, LINC02909, NCK1, BRCA1, CASP2, IQCB1, SWAP70, UBE2I, ABI1, FIRRM, HTRA2,
GPN1, HNRNPR, MTF2, VARS1, DGUOK, C6orf47, SUMO2, HAUS1, PI3, PSMF1, ZNF780A, DSN1, EEF1A1, PTPN1, CHMP7, PINX1, NUP43, SNF8, POLR3K, EIF3I, UBE2N, CCDC117, NOP9, TP53, TGS1,
EIF2S2, MRPL51, WDCP, RPAP3, TAF2, LYLDT1, ZPBP2, ENO1, PSMA3, KBTBD8, CCR6, NIFK, LTA, DAZL, TPTE2, TOR3A, CCT5, PLCG2, LRRC15, INTS7, NOL6, POLR3C, DCAF13, NFX1, MOB3A,
DARS1, CYREN, CREB1, MED8, TSLIG1, RPA2, UFD1, DCAF1, VHL, TOP2B, IL16, RTF2, MOB1A, EED, MED1, SF3B2, CAPZA1, ZNF671, PWP1, SRP68, FBL, KPNB1, MND1, RPF1, BTLA,
RFTN1, RRP8, QRICH1, ZBTB14, MALT1, ZNHIT3, HAT1, LSM6, RPSA2, CLECL1, TCL1A, FMNL3, PDS5A, STAP1, MAGOH, AICDA, PPIG, PPP4C, CD37, NOP10, TOP1, STK17A, CBFB, WDR5, KLHL6,
RUMY3, ANP32A, ARHGDIB, QRSL1, ANAPC1, SMG7, MAP4K1, MRTO4, EIF2B5, VSIG8, PRDM15, CYTH1, CD22, GPS2, DENND2D, ARPC5L, CPSF2, VPREB3, GPR82, ANP32E, NOP56, NGLY1, RPS27, IL21R, GABPB1,
ETS1, CSE1L, VRTN, FCMR, RPL13A, RNF111, UBE2D2, TRIM38, VRK2, GNL3, PPP1R8, TLR10, CHKB, PRCC, SENP1, RFC1, CCT3, TMEM131L, TMEM156, RGS13, F8A1, LSM5, RAD17, CDC42SE1, CD19,
NCR3, SP140, IL17REL, PYM1, SUPT16H, RAP1A, POLR2B, ELL3, RCC1, CSNK2B, ARHGAP25, UBE2J1, NME1, BLK, RGSL1, SHISAL2A, POP4, ZMAT2, TUBB, BUB3, RGS9, PPP2R5C, BTK, RNASEH2A, SGO2,
SMAP2, SYK, EIF3D, SIRPG, PLEKHA2, RFC3, RUMY4, SPDL1, ZNF740, MCM8, BYSL, PPP1R18, TTC1, SYNRG, ZNF318, RALGPS2, RPL11, PLA2G2D, SENP3, GPR18, ATP12A, EIF5A, UTP6, GNL2, XRCC4,
DTX1, BANK1, UBLCP1, RPSA, PFAS, CD53, ACTR2, RGS10, PSMC5, DCK, CD52, XRCC5, RAE1, CNOT6L, SMU1, ZBTB5, CCT7, RMI2, USP39, RUMY2, DSCC1, ARPC2, CD180, UTP18, TAF5,
NUP62, AIM2, LEF1, SPRR2A, SLX4, INO80E, TAF15, CSTF1, RBMX2, RPS23, RPP30, PSMD4, CLEC17A, IWS1, UTP3, SPDYE3, RFC4, EIF1AD, ELAC2, LCP1, TCOF1, QARS, HASPIN, SS18L2, ZCCHC10,
NCBP1, ZNF101, LRIF1, STX7, NOP14, RUMY1, WDR43, ZNF860, PTDSS1, MS4A1, SPRR3, IL17A, MARF1, EVL, POU2F2, CRLF3, SERPINB7, PRKCD, WDFY4, DDX6, DIS3, DHX8, CD79B, TNFRSF9, BCCIP,
POLR1C, SLBP, MYBL1, CD40LG, MIXL1, RHOH, RAMAC, IRF8, LY86, BACH2, HLA-DPB1, DKC1, ZNF215, MTERF1, PSMC2, ZW10, RAD54L, MCM7, SRP19, APOBEC3C, NUP188, FAAP24, NDE1, LAX1, SMC6,
PABPC1, CEACAM16, TIFA, UVRAG, LAT2, H2AZ1, GRAP, TMPO, GAPT, ACTL6A, WDHD1, HAUS8, NPAT, CPNE5, ABRAXAS2, HNRNPM, TXNDC9, RPS29, UBD, CAP1, ZNF207, SCNM1, MARS2, HLA-DMA, TESPA1,
PSMD14, CR2, AQR, MED18, PANK2, GP1BA, HLA-DOA, KRT4, SCFD2, NFKB1, CLEC2D, FDCSP, RPL6, CD1C, OTUD5, RRP7A, KRT6A, CNR2, HLA-DQA1, EXOSC2, U2AF1, SLAMF6, RHCG, SIT1, FANCG,
CMTR2, PLEKHF2, HSF5, H2AZ2, PTTG1, PAX5, CCR7, GRB2, CCNB1, RNF34, RNF6, ALOX12B, ENTPD4, ZNF480, KIAA0586, NASP, TMPRSS11D, ACP7, HNRNPUL1, BRK1, RPL27A, SPRR2D, SNX17, NAP1L4, GRAPL,
CLP1, RPL28, HNRNPUL2, TMPRSS11A, CALHM1, PIK3IP1, CRNN, TCEANC2, GUCA1A, KLK13, GTF2E1, UBE2L3, GBP6, SPINK7, PRSS27, CSTB, MUC21, CD3D, GRPEL2, CAPN14, TNFSF8, ZBTB9, PRKD3, DNTT, TGM1,
C12orf42, AP1B1, BMP2K, LCK, IFNGR2, NCAPG2, WDR53, IKZF3, CD27, ITGAE, COPS7B, CYBC1, CCL21, FAM111B, HEATR1, POU2AF1, CYP2E1, COA1, SMC2, PSORS1C2, NUP153, RPL36AL, USP6NL, LMNB2, PSMA5,
HMGN2, NONO, ZNF107, TMPRSS11E, TCF19, BABAM1, CDSN, FOXE1, WDR77, FAM53B, MRPL9, TBC1D22A, PPP1R16B, CENPI, SNX20, GPN2, IL2RG, ZNF77, SHOC2, RBAK, GINS3, RABGAP1L, NOP2, ELP5, PHF6,
CBL, HERPUD1, PSMC3, UCHL5, APEX1, COMMD9, SAAL1, SASH3, P2RX5, WIPF1, MED6, FNBP1, SLC7A6OS, ZPR1, RUBCNL, TGM3, HARS1, HNRNPL, YY1AP1, CCT2, ZBTB24, RFX7, RUVBL1, HNRNPC, TNFAIP8,
CIAO1, MAGOHB, RPL4, NEK8, SAE1, MED20, MMP20, TCEA1, CD79A, PIP4K2A, CD48, TCF7, KRT13, LYRM4, BCL11A, SHMT2, DRAM2, ST6GAL1, NAA38, CD83, AFTPH, UBQLN1, HLA-DMB, CIP2A, THRAP3,
CHD4, NBEAL1, PPM1M, ASCL4, ANXA7, CENPH, NUGGC, SPRR2F, SLC13A4, RAD21, RSL1D1, RPL41, NUP155, RAET1L, SEC22A, EIF2S1, SPRR1A, DSG3, SRP54, TRAF3IP3, TRAF3, ADAM19, RINL, TMA16, ZKSCAN4,
GTF2E2, ISY1, POLR1B, MAD2L2, PAF1, SPRR1B, NFATC1, LMNB1, ZNF551, LSM12, MCM5, PSMD3, MRE11, CSK, MARS1, C8orf76, HNRNPA1L2, CTNNBL1, USF1, RBM14, WBP11, METTL18, P2RY8, TXLNA, RAB24,
PALB2, CDC20, SPIB, SUV39H1, PTPN7, VOPP1, ALOXE3, MTHFD2, RPL7, SCAF11, SMARCD2, DDX18, HELLS, TTC24, L3MBTL2, CSTA, EDEM1, BRD7, CEPT1, DEPDC5, LY9, SSR2, HCLS1, CENPO, MSH6,
CWF19L1, SNRPB, CENPP, PGM2, ADGRG5, GARS1, NSUN2, CBX3, KIF11, VPS72, CTLA4, HNRNPU, TIGIT, API5, ZNF79, NOP16, KIF22, FCRL3, IRAK2, ANKHD1-EIF4EBP3, CCM2, GEN1, TRAF1, RPS7, SREBF2,
TAOK3, KRT78, DDX23, SMN2, SLC35A4, DNAJC9, PSME1, CYTIP, UXT, USP7, SNX22, FTSJ3, NCCRP1, PTPN6, CNOT7, ENTHD1, TNFRSF10A, TASOR, CLPTM1L, CD3G, UNC119, FXYD5, CTDNEP1, BMAL2, HDAC1,
NSMCE2, ZHX2, GINS2, MCUB, URB2, URM1, CNFN, TAF11, PRPF38A, RASGRP3, METTL21A, DNA2, TRAPPC3, ABI3, KNSTRN, TNF, ATF7IP, FIP1L1, XKR6, CD74, RRP1B, GATAD2B, ZNF317, RACGAP1, KDM4C,
CLEC4C, MYBL2, MAL, C1QBP, SRP72, WRAP53, ABCE1, TOX, CLIC1, NCR2, SCIMP, UPF2, CXCR5, BCL2L11, ZNF266, SUZ12, JAK1, FCRL5, IL24, TLR9, SENP5, BCL7A, USP1, ARHGAP19, PHF19,
ZNF490, KLF12, PARL, BPNT1, YKT6, SHCBP1, PARP15, SNRPD2, P2RY10, RNF113A, RPL23, CCL19, TLR6, ZNF831, KDM2B, GTF3C2, CD3E, CDC5L, STK4, RFWD3, SNW1, PRPS1, NAIF1, KLHDC4, UCP2,
IKBKE, ICOS, TSPAN33, ADCK2, NCOA5, FBXW8, YWHAB, SAP30BP, WDR36, RHOA, DOCK2, FCER2, SPRR2E, NIN, GTSF1, S100A2, SFMBT1, OGG1, PRORP, CD80, AURKA, ITPRIPL1, SLC25A19, RIPOR2, POP1,
LIG1, COIL, ODF2, FNTA, EPHX3, PDE6D, C14orf119, RANBP1, KIF2C, CGGBP1, ABCA12, EPB41, TFIP11, PRDM10, PSENEN, KATNA1, UBE2G1, DCUN1D5, GLCCI1, FBXO43, CCT4, EPOP, CCNK, RMND5B, EIF3J,
KRT6B, SLAMF1, C5orf34, POLE3, TRIM16, KRT6C, CCL22, RPL37, NOL11, CD2, CCDC97, PSMB6, PLA2G4E, RABEP1, ZSWIM1, MITD1, TMEM69, UBP1, SERTAD2, ATPAF2, PRPF31, ZNF525, KHDRBS1, NUSAP1, ANKRD55,
ASF1B, NUP205, SNU13, PIK3CD-AS1, CD72, LIMD2, RAB33A, INTS13, PA2G4, ITK, UBTF, SPINK5, CSTF2T, QSOX2, UBA1, C3orf38, ALKBH8, CXCR4, FUT7, FBXW2, ECM1, BORA, SP110, HNRNPH2, LAS1L,
LSM10, BUB1, BFSP2, KRTDAP, TNFRSF13C, UGT1A7, FOXN1, PLK1, SELL, HMGB2, USP4, PDCD1, PDE7A, PRPF4, PIK3CG, GPR19, ZBTB40, PTPRC, PASK, IRF2, HLA-DRA, EIF3B, ARPC4-TTLL3, INTS4, TCP1,
NPM3, VTI1A, SPATS2, RPL14, STARD7, APOBEC3D, BANP, CCL20, LYSMD2, NAA15, CENPL, CSF2RB, OXA1L, WDR4, CDC42, NXT1, CXCL13, PRKDC, CSNK2A3, RP9, KRT74, RAC2, RPS6KB1, DNAJC4, FAM30A,
FANCA, INPP5D, GPR174, CIITA, BTG1, PSMB8, VAMP1, DEF8, FCRL2, POP5, DHX9, RACK1, SH2D1A, GTF3A, TAF4B, BIRC3, EVI2B, RFC5, TUBA1C, KRT14, MICB, SERPINB13, ARPC5, SLC15A4, RCSD1,
FBXO5, PABPN1, BLNK, PSME3IP1, RUBCN, EPS15, AK8, LYPD2, ZNF721, CCDC77, BLMH, NUDT1, UBIAD1, PRKD2, RBL2, CDCA3, CEP57, NCOA3, TMEM138, NECAP2, ERCC6L, TFDP1, PUS3, DBF4, CDH26,
FIGNL1, GARIN2, SKAP1, MCM2, DUT, NOP58, BMF, PRDX1, NSA2, CNTRL, NEMP1, VRK1, DOCK8, MAP4K2, EDC3, SASS6, YEATS4, RNF168, IL26, EPGN, LSM14A, KRT16, TRAIP, CLPTM1, INIP,
CDCA2, GTF2B, TMEM186, METTL23, ANKLE1, FCRL1, SMG8, KLK10, MPHOSPH10, KIF20A, BTF3, ZBTB32, HLA-DPA1, FANCI, ZNF267, MAP2K1, SNIP1, ARMCX6, SUB1, TRIP13, CELF1, GPR55, IL1A, KRT80, PTK2B,
IGF2BP3, PIP4P1, CYP2F1, RPL17-C18orf32, TPX2, VIPAS39, INTS2, SDR9C7, RIC1, YARS2, OR3A3, RASA2, CDK5R1, ANKRD44, FBXO4, BAZ1B, RAD51, MAK16, PAK2, ARHGAP30, SEMA4D, FOXP3, YWHAZ, SLC38A9, RNASE7,
TRIM59, EEF1G, RIMBP3B, UBE2R2, RAB39B, PADI1, GRAP2, TAF8, SOCS1, ZNF26, CDCA8, PES1, RPS10, RINT1, ELP3, CLNS1A, KIFC1, ZC3HAV1, A2ML1, SNX8, PHB2, VAMP8, RNASEH2B, SPC25, ZWINT,
TOP3B, ZHX1-C8orf76, NAGK, CSMD1, RHBDD1, KXD1, IKBKE-AS1, ENOPH1, VRK3, TRAPPC4, DDX46, CHI3L2, TRIM27, TAF7, C5AR2, TARDBP, CD6, TCF3, RPL32, TNFRSF13B, PYCARD-AS1, CHTF8, MCM4, COP1, NCKAP1L,
GM2A, AHSG, CPSF4, ATAD2, BLOC1S3, IL1RN, FAM117B, GGA3, PTMA, CYB561A3, SLA2, BCDIN3D, ARID1A, ACTR8, BPTF, USP16, CYSRT1, NUP107, APOBEC3G, P2RX5-TAX1BP3, CWC27, TIMD4, GZMK, CPNE1, NCAPH,
SRSF2, NKRF, BUB1B, WDR82, IVL, MEIG1, S100A8, U2AF2, SRRD, TPGS2, CEP76, KIF24, HMGA1, POC1A, AHSA1, SNX1, SLC7A6, CD5, FADD, NUP35, TGIF2-RAB5IF, ALYREF, DPP3, MIEF1, ABCB7,
RNF220, MIF4GD, RNFT2, PIK3C2B, JAK3, OSTF1, ORC1, MTERF3, LMO2, FAM107B, PRIM1, ARHGAP15, RIOK1, IL22RA2, ATRIP, KLHL12, MTBP, RNF19B, LAT, PGLYRP4, RECQL, NUTF2, COG4, ZIK1, TACC3,
ALG6, TRIM34, SGO1, PTCRA, GGNBP2, HNRNPK, PACS1, PPM1N, PPP4R3A, RFXANK, GSK3A, MTPN, RTRAF, KDM3B, TXNIP, UBE2C, CBLL1, SLA, ADSL, MLH1, AGGF1, ARHGAP9, BEST2, SLC12A3, MGME1,
RNASE6, ANAPC5, CDC6, RNF222, C1orf174, GTPBP4, TOP6BL, IKZF1, POGLUT1, PARG, TRAT1, RAB10, WDR89, ST8SIA1, XKRX, CCDC32, NUP50, RPL10, ZNF2, MAD2L1BP, SCYL3, GINS1, DHPS, SBSN, KIF18A,
RAET1E, PARP16, ZNF557, KIF20B, TRMU, CDKN3, EIF3K, NFKB2, IL4R, FANCD2, RIC8A, DPAGT1, SNRPB2, PAFAH1B1, SRSF7, TRMT10C, TRAF5, TRMO, STRADA, POLR3GL, MREG, GAR1, FGFBP1, CCDC174, ASH2L,
RMI1, CKAP2, RPL19, CTC1, EEF1E1, SERPINB9, SURF1, LORICRIN, CNN2, TRA2B, RPS15, C15orf62, SF3B6, TIFAB, CMTR1, METTL4, RPIA, PPP3CC, SMC1A, RPL23A, LNPEP, ARMC6, CORO1A, SF1, XRCC3,
CCDC138, DMC1, TRAF2, FCHO1, PSD4, G2E3, GNL3L, EIF3F, ATM, USP34, MIS18A, LMO4, SEMA4A, SPIC, CERS3, RPS28, TYMS, NEDD1, FBXO46, ZNF830, NUP210, EAF2, ANKRD49, UBA3, ZNF672,
R3HDM1, PAX1, KRT2, STK17B, GPSM3, RBL1, NUP85, AGO3, AP3M1, CCDC18, ZBTB25, NUP42, GIMAP2, TREML1, IGLL5, SPC24, ZNF280C, ACAP1, PPAT, ZNF416, DNAJC14, CEP250, ITGAL, RER1, GYPE,
PPCDC, MEX3C, CD28, CDK2, ANAPC15, FCAMR, ADAR, EIF4ENIF1, TBC1D31, KEL, NSMAF, S100A16, SKA1, ZNF398, WTAP, OXSR1, ELF1, HJURP, ATG7, OTULIN, GTF2H3, CDC25A, LTB, NAP1L1, HAX1,
LRRK1, LILRA4, EXOSC9, POC5, LAPTM5, VNN2, LYPD3, RIMBP3, CARD11, LTV1, CKS1B, VAV1, IRF5, PSMB7, RBM15, SERPINB2, CCR4, ANXA2R, NIPA2, ELOF1, ZNF510, CFL1, RIMBP3C, MSL3, BRIX1,
TSG101, YME1L1, SCML4, LINC01547, CENPE, TOPBP1, PTPN2, PXK, GIMAP7, DOC2B, ASCC1, NLRP7, STIL, HROB, FAAH2, MEN1, ZBED10P, NOL7, PSMA7, SNRPA, HMMR, NUF2, ZNF182, ZNF732, SYNCRIP,
MS4A15, GLTP, DIAPH1, DLGAP5, RPS4Y1, RPL7A, ZNF22, EIF4B, TTC9, DHFR, GIMAP5, MBNL1, C6orf15, BATF, ZNF92, RBFA, PYHIN1, CNOT1, CNOT11, TAF9, LBH, AKNA, PRR11, MTOR, MARCKSL1,
CARMIL2, STMN1, PIK3AP1, ZFAT, FBXO41, TUBA1B, EWSR1, MTERF4, C16orf54, NLRP11, MTFP1, ZNF439, ZSCAN22, RPS11, TFB1M, KRT17, ZNF185, MRPL11, CHEK1, CRIP3, CAND1, SERPINC1, PPL, CDK1, THAP12,
SNRNP25, DTYMK, PIF1, HDAC9, SACK1A, TAGAP, HPS3, KRT10, CPSF6, ACTB, THEMIS, HGH1, SLC25A52, IL4I1, BLOC1S5, FCRLB, FYB1, CD247, CEBPZ, ALOX12, GABRP, ANGPTL6, ABCA13, ZSCAN16, TRAPPC2,
NCAPG, CD8B, TCL1B, RPL37A, CDC23, IL20RB, CDC27, TNIP3, ANKLE2, PPP2R2A, E2F4, LY6G6C, RPTN, GALT, FCHSD1, MAP3K1, CCNB2, FAM114A2, CYSLTR1, MPZL3, STYXL1, DNTTIP1, BECN1, MMS22L, CLLU1,
TMEM40, MRPL39, ANXA1, IL6R, GSTCD, TUSC2, PSMA6, CARD14, HMOX2, RAPGEF1, CD47, CLCA2, RASAL3, ZFP69, BCL2L12, SLC5A6, ATOX1, AURKB, PDK3, KCTD7, HRG, PNOC, RBM8A, AFF2, CD96,
CCKAR, RASSF2, PGAM1, E2F1, ARFGAP2, SGPP1, ITSN2, DEK, KIR3DX1, DFFA, IFNAR2, CYLD, GMFG, TPR, PPIE, TDG, RDM1, CDCA5, PCGF1, COL19A1, KLRG1, CLSPN, STK16, GSDMA, CENPA,
FANCB, PSPC1, RASGRP1, SNRNP200, CHEK2, NLRX1, GMIP, KRT5, LIMK1, MPHOSPH9, APBB1IP, LAG3, RUNX3, CASP4, EOMES, GJB2, RBM34, M6PR, LRR1, CUL1, IRAK4, PPIAL4D, PAK1IP1, PDK1, MEF2C,
PPIL3, DENR, PATL1, EXOSC8, CRTAM, CARD8, GPKOW, ZC3H4, PFN1, PAX9, MTG1, COTL1, NAA10, MRPS18C, UGGT1, WASHC3, GNG2, CDC7, ARHGAP17, P2RY12, SLC61A1, YY1, UBE2D3, CHAF1B, MDFIC,
INTS14, MEI1, LY6D, IFFO2, ORC6, UIMC1, IPPK, ARK2N, GJB5, ATP6V0A2, XAGE1B, ZC3H11A, ERP29, S100Z, OVCH1-AS1, MCM10, RESF1, TOMM5, SLAMF7, STYX, TP53INP1, SV2B, DNTTIP2, ORMDL2, CFAP20DC,
BRIP1, CLEC16A, LCN8, COPS3, EIF3M, CDC45, CCDC134, ELOA, S100A9, DPM1, TRIM29, TGM5, SART3, EIF3A, ZNF35, AP1G1, BUD31, NEIL1, PDPK1, DBNL, PIM2, GLMN, GRHL3, CHORDC1, EZH2,
TTI1, CYRIB, EIF6, PCNA, YARS1, COMMD3, SCAF4, OR52N4, DAPP1, GTSE1, DCP2, CDK13, PLD4, GPR183, CEP55, CDC42SE2, GZMB, WAS, PAICS, NOL10, ZFAND6, TRAPPC8, RPAP2, RANGRF, NFYA,
IL7R, PDCD11, AADACL2, ACAP2, AP1G2, WDR74, ARPC3, RASSF5, PIKFYVE, KIF14, KDM1A, PKP1, ARMH1, NR3C1, AKR1D1, POLE2, SIGLEC10, SYF2, RBM22, KPNA1, FAM170B, ZNF773, UNG, UBE2T, MCOLN2,
CALML3, UBL5, KLRB1, TENT5C, PERP, TRIM13, UBA2, DENND4A, LRCH3, WAC, RFT1, EXO1, NUP98, KIAA1549L, SP3, UTP4, TLR7, ELP6, FCGR2B, DHX15, NFATC2, RETREG3, MAD1L1, CCDC88C, MYNN,
BNC1, FLOT2, ZNF681, SEMA7A, HECA, LGI2, LINC01588, ATP5MG, PCED1B, DDX20, ADA, DRG2, HAUS6, IL2RA, CCNA2, MED11, POLR1F, B4GALT3, EML3, LTF, DLEU1, HAUS3, ARL5C, KCMF1, CENPF,
NOA1, PTRH2, ICOSLG, TFAM, ZSCAN29, PHF10, INPP5B, DOK3, TTC9C, MAD2L1, RPS3, KLK12, MED14, SP140L, ICAM3, TOX2, SKP2, DDX39A, STIM2, RRM2, DGKA, BIN2, CXorf38, TEC, EIF2S3,
TBCCD1, MSL2, SPN, CNPY3, DDX21, ABCF1, NOC3L, NIBAN3, DSC3, ELK4, AK2, IK, SNX31, STAT6, ACTG1, ZFP69B, NT5DC4, RMC1, DRC10, SIAH2, FGD2, RPL7L1, CARHSP1, PSMD8, RC3H2,
SMCR8, DCTPP1, ZNF592, MCMBP, TOP2A, SCEL, GJA3, CDK5RAP3, ASTE1, SCLT1, LDLRAP1, ZNF85, MSLN, MFHAS1, IGFLR1, ADA2, PLEK, LYAR, TOE1, MFNG, TRMT6, ADNP, MMS19, ITGB7, KTI12,
LINS1, MAP4K4, HUS1, ZNF572, TNFSF11, PACC1, NSMCE1, PSMD6, HIF1AN, MAP3K7, MILR1, ZNF184, HLA-DQB2, PITHD1, ZBTB6, ALDH3B2, EIF5AL1, ZNF791, TIPE2, IRF4, DLX3, C9orf78, SPAG5, CYFIP2, TMEM45A,
PKM, GIMAP4, MAB21L4, FBXO45, MIS18BP1, RNF40, PGK1, NAA50, EIF4A3, BRCA2, FDPS, CMTM7, PSMD5, PRKRIP1, H3-3A, PRKCB, SNX29, RSBN1L, RASGRP2, LPIN1, ZNF821, FRG1, ANXA9, PFDN5, ORMDL1,
FAABTP, DDX56, CCDC126, PUM3, NEMP2, SMG9, ZNF230, SMIM14, RPL30, PTPRCAP, NR2C2AP, CRTC2, MTFR2, TBC1D10C, CNPPD1, MRPS18B, CBFA2T3, CEP85L, BRAP, NSMCE3, STOML2, GNA13, ATG4A, CTSH, ZNF227,
PKMYT1, DRC9, KDM2A, ITGB3BP, STX6, AUNIP, RGL4, GPR31, TMC8, PATL2, ILRUN, EMC8, SOX8, ZCCHC17, MIEN1, RHOV, GORASP2, HSH2D, GIT2, INO80C, BLM, TBL1XR1, BARX1, LINC01550, GSPT2,
PARP11, SLAMF8, RALY, MGAT5, FAM76B, SPDYE2B, CEACAM21, UBASH3A, TUBA4A, CLNK, RAB37, SLC1A4, MDS2, OTUB1, LRWD1, DLX4, CAPRIN1, NFATC2IP, SPIN4, VTA1, CDC25C, BPIFB2, RPL35A, IL12RB1, POU3F1,
NPHS1, PSMA4, FLT3LG, CTCFL, C1orf220, PUM2, FETUB, CNOT6, OCM, RMP64, ATG13, U2AF1L4, RAB14, AP3B1, THAP11, DNAJC5B, ARRDC2, VPS33A, WDR26, APOA2, ATP5MC2, KCNA3, ORC5, INCENP, ENSA,
POLG2, GID8, PPP2CA, MYCBP2, PPP6R1, RAB42, USP14, C18ORF21, CTR9, ASPG, ATAD5, HYAL4, CRYBA4, NCOA4, EIF3H, INTS6L, MASTL, PARVG, SMARCE1, LBR, SMC4, SMC3, NUB1, SLC9A9, CALML5,
PIK3CD, STAT5A, PHF8, ZNF619, AMPD3, EIF3L, ZNF383, RPL5, VSIG10L, DNASE2, PHAX, TXK, GOSR1, DERL1, NSFL1C, CATSPERH, KLK8, DNAJC17, NAA40, LDAH, RBMX, ARHGAP11A, NDC80, UBE2S, PCLAF,
SPDYE2, TLK1, MPV17L2, ZNF547, WRAP73, CDC40, WDR11, REL, IAH1, CD84, PARP14, KLK6

Low expression (601):
SPRED3, NECAB2, COL11A1, SPRY2, RHOBTB3, FAM20C, CMTM5, CPA1, RHOB, ABCC8, LRP1, ZNF697, FSTL3, ARVCF, IFRD1, AKR1E2, SCN1B, LRP3, DLK1, C11orf96, JUN, GARIN1A, ZMYND12, TXNRD3, BTBD3,
ATP6V1B1, CDC42BPA, SORBS1, CPB1, C15orf61, NR4A1, FIGN, GAL3ST1, TMEM240, SKOR1, LRRC43, C14orf180, EGFL7, ATF3, CDC34, PLA2G12A, ART3, FAXDC2, OGFOD3, DPM3, MT2A, GAA, DVL1, LMO3, ARHGAP21,
TIMP4, GRB10, CMBL, WDFY3, SLC8A2, TLN2, SELENBP1, TMED1, ATP7B, BMPR1B, OPLAH, MAPK8IP1, SDC2, GRB14, GPR146, TNS1, LRP5, SMTN, SLC29A4, FRY, D2HGDH, LRRC32, RXRA, GADD45G, FLRT1,
ULK1, RUSC2, NHERF4, CRAT, RAB11FIP3, ZFHX3, GREB1L, RHOU, TMEM88, ITSN1, PROK1, CA4, CBLN4, CCIN, BRI3, DOCK5, LRRTM4, TEX2, VMO1, SLC4A2, CLEC11A, RFNG, ZNF704, DLC1, PRRT1,
TNNI3, EGFL8, CASKIN2, SCGN, ARHGEF40, CC2D2B, CERS1, LRPAP1, KCNJ3, CPA2, FREM2, BCAR1, ZC3H12C, HSF4, TAFA5, KIF1B, C2CD4B, THRA, ADRA2B, BRINP1, NALCN, WDR13, CTIF, PRLR, GABARAPL1,
RNF217, H2BC21, MAP4K3, HOXB5, DPP6, MAPK4, CYGB, DIP2C, OSBPL5, CNTFR, KIF26A, PALM, PPP1R16A, SOX6, LRRTM2, KCNMB2, ADRA1D, TCF21, HS3ST5, MXI1, BSG, WFIKKN2, SPATA25, TCEAL5, ITLN2,
DGKI, RHOBTB1, RXRG, FOS, SLC45A1, PACS2, FN3K, PHYH, IFIT1, TMEM178A, LRRC24, SHC2, MROH7, TH, SYDE2, SLITRK4, RASD1, PCDH10, PLIN4, GPX3, KLHL26, ADAMTS5, TNS2, SYT6, GMPR,
CACNA1H, THNSL2, SLC25A21, SLC5A7, MESP1, TLE2, NFIB, CHRD, SLC4A4, UBXN6, OAF, CFD, PLEKHG3, SEMA6D, TRIM50, PCDHB17P, GALNT15, SLC2A8, B3GNT1, SCARB2, DAGLA, ZNF205, ALAS2, TLCD4, FAM234A,
AFF1, DDAH1, SLC45A2, FOSB, PRH1, LINC00632, FRMD3, TSHZ3, PDGFB, ANXA13, EPHA5, BRSK2, PSEN2, STARD13, DDO, MACF1, ECRG4, CFAP90, RHBDL1, LMTK1, ITGA11, CARD10, DHRS3, KIF1A, VSIG4,
MESP2, NGF, JUNB, GCG, MIB2, PPP1R14A, SPTB, ADSS1, G6PC2, CPO, DACH1, COL4A5, NFKBIL1, LZTS3, GPR156, MDGA2, SHROOM1, DEXI, SSTR1, PRKAB2, MYH7B, DAAM2, CHADL, RHEB, PCDHB16,
NDUFA11, BEND7, RILPL1, WNT11, EFCAB6, APC2, PLCB1, PHLDB1, PKD1, SORBS3, NECAB3, LGI4, NCOR2, EGR1, SMAD6, LMOD1, FAM149A, FGFRL1, DMPK, HSPA12A, ZBTB47, KCNB1, RGN, ASPA, RAB11B,
RBPMS2, LAMA2, CELF3, DIRAS3, FNIP2, NAALADL2, CDH18, FGF9, EXOC3L1, MGST3, HOMER3, ZNF728, GPR27, DMTN, GRK4, GAS6, HTRA3, EXOC3-AS1, APLP2, ZCCHC14, BIVM, LAMC3, SPATA9, ABCA9, NR4A2,
ZBTB16, SYT7, TRIQK, MRC2, MAGI2, NFIC, CFAP69, SLC25A21-AS1, NDUFB7, CHRM2, DECR2, SLC16A8, FAM13A, PTPN21, BCHE, HIC1, MRPL43, HSPB3, TSSK2, SLC2A13, DNAH14, GNPTG, PCDHB14, FAM3A, MAFK,
ME3, NFIX, TCEAL6, CHID1, CNN1, NPDC1, CCDC149, ODR4, CFAP210, UBALD1, CC2D2A, MGRN1, VAX2, TAC1, CDKN1C, ZNF628, ARHGAP39, AGTR1, PDGFA, SSBP4, H2AC18, STRN4, CTDSPL, DST, DUSP8,
NACC2, INSR, RAB40C, ZDHHC1, GNA11, DEPTOR, MACROD1, RPP14, WIZ, KCTD8, TRPM3, PTDSS2, GPR37L1, CIMIP2C, GHR, PER1, CSPG4, SPATA7, CACNB2, BSN, SPRY1, PTH1R, SYT13, SLC1A7, NOXA1,
UGGT2, SEMA3C, GATA5, CTNNA2, GRIK2, TMEM144, SHISA4, SDF4, PLAC9, TCF7L2, ADAMTSL3, TTLL7, MYO10, VEPH1, TECTA, RCOR2, ARMCX1, TRIM45, LGR4, SIGLEC11, CCDC30, FGD4, SEMA6C, PCCA, UACA,
DAB2IP, CDH19, USP2, ENKD1, SKIDA1, SLC19A2, CARD19, DAPK3, OBSL1, ALG9, SSC5D, PTX3, FERMT2, OSBPL1A, ID1, PRKAA2, FAM8A1, WFS1, CELA3A, PEX10, APP, DNAH2, MTERF2, ADCY6, GAS8-AS1,
NPY1R, CPNE4, FAM47E-STBD1, ACACB, RNF133, ELANE, ZNF358, DOCK6, HSPG2, LRP6, PDK2, INAFM1, GOLGA6L4, C8orf82, VEGFA, TPM1, ADM, FMC1, PRDM5, HSPB7, FAM131A, CDR1, PCDHB2, C1QTNF9B, PCDHA3,
IP6K3, LMOD3, SLC2A4, EFCC1, SNED1, CCL8, POMGNT2, PRRG1, VSTM1, CD151, VIP, C1orf56, CXXC4, LZTS2, HIF3A, OSR1, MYADM, MFAP3L, CFAP74, COL28A1, PCDHB12, EPS8, FAM182B, ADPRHL1, HSPB6,
GRIN2C, JPH2, TTC7B, ENAH, TNXB, CGREF1, LRRC10B, P3H4, ANKRD20A3P, GTPBP6, ZNRF3, CRISPLD2, ATP9A, GALNT2, STYXL2, LAMB1, MISO1, CLEC3B, CHRM3, COL25A1, REG3A, MYOM1, MPDZ, ZNF503, PCDHB5,
TMEM100, LAMP1, CHGA, RGS11, PKDREJ, ADCY9, CNNM2, WNT9A, ANKRD24, AADAT, SNORC, SIX5, CTNND2, VPS37D, UBTD1, CLDND2, CXCL2, SOX13, PDGFC, ACKR3, PCDHB4, GLRB, PGAP1, ARHGEF10L, HRCT1,
SHANK3, FNDC5, KIF13A, BOD1, INCA1, GPAA1, ADAMTS9, ATP6AP1L, DNALI1, SLIT2, COMT, JUND, ARAP3, DSEL, PMP2, ACADL, CTBP2, GRIA1, FCGRT, IL17RC, MOK, MALRD1, DIXDC1, FIBIN, PRPH2,
ARHGEF17, SNX21, ADGRA3, SLC25A34, DNAJB4, AMOT, TUSC1, PRSS50, SEC16B, CLDN12, SAMD11, GASK1A, H2AC19, CCK, FLNC, TMEM59L, DBN1, ADGRL3, ELFN1, CRIM1, PCSK1N, FAM47E, PPP1R3B, NDUFC2, KCNAB1,
EGF, TMEM53, STC2, NUDT12, DOC2A, COL4A6, CADM2, MED16, MSR1, COX7A1, NACAD, NHERF2, DHRS2, COLEC11, REPS2, ANAPC11, NIM1K, AGAP1, ZNF676, TCIM, PHLDB2, C1orf167, PLPPR1, PLAAT3, NMUR1,
CSDC2
